GO term: positive regulation of memory T cell activation
Species: Rattus norvegicus
Database: Gene Ontology annotations
Description: Any process that activates or increases the frequency, rate or extent of memory T cell activation.
Identifier: GO:2000568
Parent terms: is a positive regulation of T cell activation; is a regulation of memory T cell activation
Regulates: positively regulates memory T cell activation
Aspect: biological process
Evidence codes: IEA electronic annotation; ISO sequence orthology

Genes annotated directly (3):
- Cyrib (CYFIP related Rac1 interactor B): involved in, ISO
- RT1-CE16 (RT1 class I, locus CE16): involved in, ISO
- Tnfsf4 (TNF superfamily member 4): involved in, IEA; ISO
